Structure: DA4
Species: Caenorhabditis elegans
Database: WormBase anatomy annotations
Description: Ventral cord motor neurons, innervate dorsal muscles
Identifier: WBbt:0004865
Parent terms: is a DA neuron; is a ventral cord neuron

Genes expressed here (22):
- ace-2 (Carboxylic ester hydrolase): WBPaper00049020
- acr-2 (Acetylcholine receptor subunit beta-type acr-2): WBPaper00060815 | enriched, WBPaper00061340; WBPaper00061651
- ceh-44 (Homeobox protein cut-like ceh-44): WBPaper00060123 | enriched, WBPaper00061340
- ceh-48 (One cut domain family member): WBPaper00060123 | enriched, WBPaper00061340
- cfi-1 (AT-rich interactive domain-containing protein cfi-1): WBPaper00051453 | enriched, WBPaper00066550
- cho-1 (High-affinity choline transporter 1): WBPaper00049020 | enriched, WBPaper00061651
- cnd-1 (Neurogenic differentiation factor 1): WBPaper00059932 | enriched, WBPaper00061340
- coq-8 (Atypical kinase coq-8, mitochondrial): WBPaper00027036
- crim-1 (Cysteine-rich motor neuron 1 protein;Cysteine-rich motor neuron 1 protein-like): WBPaper00031016
- dbl-1 (Protein dbl-1): WBPaper00003401
- exc-7 (RRM domain-containing protein): WBPaper00058767 | enriched, WBPaper00061340; WBPaper00061651; WBPaper00066550
- lin-39 (Homeobox protein lin-39): WBPaper00059042; WBPaper00060123; WBPaper00062521 | enriched, WBPaper00061340; WBPaper00061651; WBPaper00066550
- lin-41 (Protein lin-41): WBPaper00061922
- mab-5 (Homeobox protein mab-5): WBPaper00062521 | enriched, WBPaper00061340
- nmgp-1 (Neuronal Membrane GlycoProtein): WBPaper00062210
- unc-129 (BMP-like protein unc-129): WBPaper00003139; WBPaper00041192; WBPaper00051453 | enriched, WBPaper00061651; WBPaper00066550
- unc-17 (Vesicular acetylcholine transporter unc-17): WBPaper00049020 | enriched, WBPaper00061340; WBPaper00061651
- unc-3 (Transcription factor unc-3): WBPaper00059042 | enriched, WBPaper00061340
- unc-4 (Homeobox protein unc-4): WBPaper00060123 | enriched, WBPaper00061340; WBPaper00061651
- unc-53 (Adapter protein unc-53;Calponin-homology (CH) domain-containing protein): WBPaper00005353 | enriched, WBPaper00061651
- unc-62 (Homeobox protein unc-62): WBPaper00060123 | enriched, WBPaper00061340; WBPaper00061651
- unc-8 (Degenerin unc-8): WBPaper00060815 | enriched, WBPaper00061340; WBPaper00061651

Genes expressed here: WBPaper00060123 (16):
- ceh-100 (Homeobox domain-containing protein)
- ceh-13 (Homeobox protein ceh-13)
- ceh-18 (Homeobox protein ceh-18;POU domain protein)
- ceh-20 (Homeobox protein ceh-20)
- ceh-21 (Homeobox protein ceh-21)
- ceh-30 (Homeobox protein ceh-30)
- ceh-38 (Homeobox protein ceh-38;One cut domain family member)
- ceh-39 (Homeobox protein ceh-39)
- ceh-41 (Homeobox domain-containing protein)
- ceh-58 (Homeobox domain-containing protein)
- ceh-74 (Homeobox domain-containing protein)
- ceh-82 (Homeobox domain-containing protein)
- ceh-88 (Homeobox domain-containing protein)
- ceh-89 (Homeodomain-only protein)
- nsy-7 (Transcription factor nsy-7)
- zfh-2 (Zinc Finger and Homeobox;Zinc finger homeobox protein 4;Zinc finger protein)

Genes expressed here: enriched, WBPaper00061340 (352):
aak-1, abhd-14, abts-3, abu-4, acr-12, acr-14, acr-9, acy-1, adr-1, aex-3, agr-1, AH9.6, apd-3, apm-3, aqp-8, arrd-17, arrd-18, arrd-26, arrd-28, arrd-6, asp-4, asp-9, atat-2, atf-2, atgp-1,
B0491.6, bar-1, bkip-1, C03A3.1, C03H5.6, C05E11.3, C09F5.3, C11H1.7, C13F10.1, C14A11.6, C14B4.2, C16E9.2, C17D12.5, C17E4.10, C17H12.10, C24H12.1, C26D10.6, C27D6.3, C29H12.6, C31H5.5, C39D10.11, C44H4.6, C54E10.6, C54G4.5, C56G2.4,
cah-6, calf-1, calm-1, ccb-2, cccp-1, ccdc-149, cdh-4, ces-1, cest-19, cest-26, cest-3, cgef-1, cha-1, cnnm-3, col-90, cpg-8, ctsa-1.1, cutl-15, cwn-1, cysl-1, del-1, dgn-1, dma-1, dmsr-4, eak-3,
eak-6, EGAP4.1, egl-21, elt-1, F02A9.7, F07A5.4, F08D12.12, F08G12.5, F09G8.5, F10E7.9, F11C1.10, F11C1.4, F11C1.7, F11F1.1, F11F1.8, F15D4.4, F15G9.1, F15G9.5, F15G9.6, F16B3.3, F16B4.7, F21A9.2, F21D5.9, F28E10.1, F32B5.7,
F32D1.3, F32D8.15, F32D8.8, F33E2.10, F37D6.3, F38B2.4, F38B6.6, F38G1.3, F39B2.3, F41C3.7, F42A9.9, F43G6.4, F46C5.2, F52B10.3, F53B1.3, F55C10.5, F56F10.2, F59B2.9, F59F5.5, far-2, fbxa-152, fbxa-167, fbxb-105, fbxb-42, fbxb-43,
fbxc-48, feh-1, flp-11, flp-18, frm-10, frm-3, frm-8, frpr-13, frpr-16, gab-1, gar-3, gbb-1, glb-15, glr-5, gly-2, gpn-1, gtnt-3, gtnt-48, gtnt-49, H37A05.4, H43I07.4, hil-7, hint-3, his-37, his-41,
hlh-17, hlh-32, hot-1, hot-8, hpo-36, hum-5, ida-1, iglr-1, iglr-3, ilys-4, ipla-7, jac-1, jip-1, jkk-1, K01A11.1, K05G3.1, K07F5.12, K08C7.1, K08E7.6, K09F6.13, K10B4.1, K10G9.2, kca-1, kpc-1, lbp-1,
lbp-3, lec-3, lgc-37, lgc-46, lgc-47, lim-9, lin-14, lon-2, lron-11, lron-5, lron-9, M03F4.6, M176.5, M195.2, M60.7, mab-9, magu-3, max-1, mcp-1, mec-7, mec-9, mihp-1, mnr-1, mps-2, msa-1,
msh-5, ncs-3, ndx-1, ngn-1, nhx-5, nlf-1, nlp-15, nlp-57, nmtn-1, npr-2, nrsn-1, nssp-12, nssp-70, nssp-84, oig-1, ora-1, oxy-5, pacs-1, parg-2, pes-7, pfn-1, pgal-1, pghm-1, phac-1, pitr-4,
plst-1, plx-2, pmp-3, ppk-2, prkl-1, ptp-3, ptrg-1, puf-7, pxn-1, R02F2.1, R04B3.2, R10E12.2, R12B2.8, R74.8, rab-37, rab-6.1, rbm-25, ric-19, ric-3, rimb-1, rpm-1, rpy-1, sad-1, sbt-1, sdn-1,
sdz-10, seb-3, slc-36.2, sng-1, snn-1, snt-4, sod-4, sod-5, spe-47, spig-12, sqt-2, srlf-10, srlf-9, srm-6, srxa-1, ssq-1, stg-2, sto-2, strl-1, sulp-8, svop-1, syd-1, T01C1.4, T04B8.1, T04F8.9,
T05F1.11, T07D10.1, T10B10.4, T14B4.8, T23F2.3, T25F10.3, T28D9.1, tag-196, tbc-16, tbc-7, tmem-132, tppp-1, ttyh-1, twk-29, twk-39, uev-1, ugt-50, unc-10, unc-104, unc-14, unc-2, unc-24, unc-25, unc-37, unc-38,
unc-40, unc-46, unc-5, unc-58, unc-6, unc-69, unc-71, unc-75, unc-79, vab-7, vps-15, W01C8.5, W05H12.2, W08A12.3, W09G12.9, wrk-1, Y106G6G.4, Y116A8C.38, Y116A8C.469, Y116F11A.6, Y17D7C.6, Y25C1A.2, Y34D9A.8, Y38H6A.5, Y39B6A.7,
Y43B11AL.1, Y45F3A.1, Y47D9A.5, Y49E10.16, Y51H4A.1, Y53F4B.12, Y54E10BL.3, Y55B1AR.2, Y57G11C.22, Y64G10A.7, Y66C5A.1, Y67A10A.3, Y73F8A.5, Y92H12BM.1, zag-1, ZC443.3, ZC449.4, ZC487.1, ZC581.10, ZC8.6, ZK1010.10, ZK287.1, ZK673.11, ZK721.3, ZK792.7,
ZK813.4, ztf-26

Genes expressed here: enriched, WBPaper00061340; WBPaper00061651 (79):
- acc-4 (Acetylcholine-gated ion channel acc-4;Ligand-Gated ion Channel)
- ben-1 (Tubulin beta chain)
- C06E7.2 (uncharacterized protein)
- C24A3.2 (Neuropeptide-like peptide 36)
- C50D2.6 (CPG4 domain-containing protein)
- cdka-1 (Cyclin-dependent kinase 5 activator 1)
- cla-1 (Protein clarinet)
- cle-1 (Collagen alpha-1(XVIII) chain;Endostatin domain-containing protein;Fibronectin type-III domain-containing protein)
- clip-1 (CAP-Gly domain-containing linker protein 1 homolog)
- F08F3.1 (uncharacterized protein)
- F32B4.5 (KCTD8/12/16 H1 domain-containing protein)
- F45E1.1 (KfrA_N domain-containing protein)
- F47D12.3 (BTB/POZ domain-containing protein)
- F54E4.4 (ShKT domain-containing protein)
- F57B7.2 (SCP domain-containing protein)
- gcy-28 (Receptor-type guanylate cyclase gcy-28)
- gdi-1 (Rab GDP dissociation inhibitor)
- goa-1 (Guanine nucleotide-binding protein G(o) subunit alpha)
- gopc-1 (Golgi-associated PDZ and coiled-coil motif-containing protein)
- gpc-2 (G protein gamma domain-containing protein)
- H11E01.3 (Serine-rich adhesin for platelets;Serine/arginine repetitive matrix protein 2)
- H14E04.2 (Winged helix-turn-helix domain-containing protein)
- hot-2 (Homolog of Odr-2 (Two))
- jnk-1 (Stress-activated protein kinase jnk-1)
- K09E4.4 (Alpha-N-acetylglucosaminidase)
- K09F6.10 (DNA-directed DNA polymerase)
- K09F6.9 (Major sperm protein)
- lgc-31 (Neur_chan_memb domain-containing protein;Neurotransmitter-gated ion-channel transmembrane domain-containing protein)
- lntl-1 (LIN-24 (Twenty-four) Like)
- lron-14 (eLRR (extracellular Leucine-Rich Repeat) ONly)
- mbl-1 (Muscleblind-like protein)
- mig-1 (Frizzled-4)
- nanp-1 (Phosphoglycolate phosphatase)
- ncs-2 (Neuronal calcium sensor 2)
- nlp-21 (Neuropeptide-Like Protein)
- nlp-9 (Neuropeptide-Like Protein)
- nssp-20 (Activin_recp domain-containing protein)
- nssp-60 (UPF0506 domain-containing protein)
- nssp-78 (Accessory protein 7b;Zf-C5HC2 domain-containing protein)
- pfk-1.1 (ATP-dependent 6-phosphofructokinase 1)
- rab-3 (Ras-related protein Rab-3)
- rhgf-1 (Guanine nucleotide exchange factor)
- ric-4 (Synaptosomal-associated protein)
- sax-7 (Fibronectin type-III domain-containing protein;Neuroglian)
- sto-6 (Band 7 domain-containing protein)
- T10B5.4 (N-acetyltransferase domain-containing protein;aralkylamine N-acetyltransferase)
- tag-180 (VWFA domain-containing protein)
- tag-68 (Mothers against decapentaplegic homolog)
- tba-1 (Tubulin alpha chain)
- tent-5 (polynucleotide adenylyltransferase)
- tpan-1 (Antitoxin)
- ttbk-7 (Protein kinase domain-containing protein)
- ttr-52 (Transthyretin-like protein 52)
- twk-13 (Potassium channel domain-containing protein)
- twk-17 (Potassium channel domain-containing protein)
- twk-30 (Fibronectin type-III domain-containing protein)
- twk-43 (Potassium channel domain-containing protein)
- twk-46 (Two pore potassium channel protein sup-9)
- twk-48 (Potassium channel domain-containing protein)
- twk-49 (Potassium channel domain-containing protein)
- twk-7 (TWiK family of potassium channels protein 7)
- unc-1 (Band 7 domain-containing protein;Protein unc-1)
- unc-115 (Actin-binding lim zn-finger protein limatin involved in axon guidance)
- unc-13 (Phorbol ester/diacylglycerol-binding protein unc-13;Protein kinase C)
- unc-18 (Acetylcholine regulator unc-18)
- unc-41 (Putative stoned B-like protein)
- unc-76 (MitMem_reg domain-containing protein;UNC-76)
- unc-77 (Sodium leak channel NALCN)
- unc-80 (Protein unc-80)
- unc-9 (Innexin;Innexin unc-9)
- W02C12.2 (CX3C2 protein;Proteolipid protein 2)
- Y119C1B.3 (Transmembrane protein 26)
- Y47A7.2 (Venom polypeptide)
- Y53F4B.51 (uncharacterized protein)
- Y54G2A.26 (Ashwin;Histone acetyltransferase)
- Y55B1BR.6 (Ovule protein)
- Y97E10C.1 (uncharacterized protein)
- ZC155.2 (Histone H2A/H2B/H3 domain-containing protein)
- ZK1067.4 (Transmembrane protein 151 homolog)

Genes expressed here: enriched, WBPaper00061340; WBPaper00066550 (24):
B0563.18 C50E3.6 cwn-2 dmsr-5 F22F1.2 F26F12.3 F36H9.7 F46H5.3 far-1 lgc-30 lgc-33 lron-10 lurp-1 M03E7.1 mcu-1 mig-13 nssp-57 pde-4 sphr-1 T19C4.5 T27E4.1 tig-2 vab-23 ZC581.3

Genes expressed here: enriched, WBPaper00061340; WBPaper00061651; WBPaper00066550 (27):
C08G9.1, C13A2.12, cpx-1, cutl-19, F02A9.1, F08G5.3, F29B9.12, F43C9.2, frm-1, gbb-2, glb-22, gpr-158, hecw-1, K07C11.7, lfi-1, madd-4, mfsd-6, mpz-1, nrx-1, oig-5, snt-1, tsp-7, W05H12.1, Y54E2A.10, Y72A10A.1,
ZK757.2, zyx-1

Genes expressed here: enriched, WBPaper00061651 (62):
aldo-1, anc-1, C30E1.9, chdp-1, cka-2, clp-1, cnb-1, dhs-17, drap-1, eat-6, F07H5.5, F13E9.11, F19C6.2, F38B6.17, F38B6.2, F47F2.1, F55C12.4, ftt-2, gar-2, gpb-1, gpd-2, gsa-1, his-24, his-72, hmg-1.1,
ilcr-1, kin-2, lep-5, lin-15A, lin-15B, mbk-2, mec-12, MTCE.7, mvk-1, ND4, ND6, nlr-1, oaz-1, R107.5, ret-1, rho-1, rig-3, saeg-1, smp-1, snb-1, spc-1, sup-1, syg-2, T01G1.2, T04C9.1,
T13H5.1, tax-6, tbb-2, twf-2, twk-35, txt-13, unc-54, unc-64, unc-68, vdac-1, VM106R.1, Y43F8B.2

Genes expressed here: enriched, WBPaper00061651; WBPaper00066550 (34):
T19C3.3, fat-1, pqn-52, C53C7.5, soem-1, twk-40, rrn-3.1, ZK1320.13, nlp-53, hsp-70, pck-1, unc-70, C02B10.3, ZK622.5, R10E11.5, enol-1, rplp-0, aqp-2, mca-3, rrn-3.56, F52A8.3, zig-8, hex-1, lron-3, tba-2,
casy-1, T28D6.5, cmd-1, kvs-1, blos-2, nlp-13, unc-44, H06I04.6, F35A5.8

Genes expressed here: enriched, WBPaper00066550 (60):
- abts-1 (Anion exchange protein)
- acly-1 (putative ATP-citrate synthase)
- acs-2 (Medium-chain acyl-CoA ligase ACSF2, mitochondrial)
- acy-2 (adenylate cyclase)
- apl-1 (Amyloid-beta-like protein)
- atic-1 (Bifunctional purine biosynthesis protein ATIC;Phosphoribosylaminoimidazolecarboxamide formyltransferase)
- bus-6 (Phosphatidylinositol-4,5-bisphosphate 4-phosphatase)
- C01C4.3 (Protein kinase domain-containing protein;Putative serine/threonine-protein kinase C01C4.3)
- C04E6.7 (HAD family phosphatase)
- C09G1.4 (uncharacterized protein)
- C15H9.9 (Protein sleepless)
- C47E8.3 (G-protein coupled receptors family 1 profile domain-containing protein)
- cls-3 (Protein CLASP-3)
- crt-1 (Calreticulin)
- daf-5 (Ski protein homolog)
- E01G6.2 (uncharacterized protein)
- F11D5.1 (PH domain-containing protein;uncharacterized protein)
- F37A8.5 (Protein yippee-like F37A8.5)
- F52E1.5 (Chondroitin proteoglycan 3)
- F54E4.3 (DUF19 domain-containing protein)
- gnrr-4 (G-protein coupled receptors family 1 profile domain-containing protein)
- gpd-3 (Glyceraldehyde-3-phosphate dehydrogenase 3)
- hot-6 (Protein quiver)
- hrg-13 (Heme Responsive Gene)
- istr-1 (IST1 homolog)
- K03A11.5 (uncharacterized protein)
- K03H6.5 (G-protein coupled receptors family 1 profile domain-containing protein)
- lagr-1 (putative ceramide synthase lagr-1)
- M02B1.3 (TLC domain-containing protein)
- M03F8.6 (Neur_chan_LBD domain-containing protein)
- mdh-1 (Malate dehydrogenase, cytoplasmic)
- mig-39 (HAT C-terminal dimerization domain-containing protein;Zinc finger BED domain-containing protein 39)
- mom-5 (Protein mom-5)
- mstr-1 (AN1-type domain-containing protein)
- ncam-1 (NCAM (neural cell adhesion molecule) homolog)
- nep-2 (Neprilysin-2)
- npr-3 (Neuropeptide receptor 3)
- nssp-19 (Neuropeptide-Like Protein)
- nte-1 (Patatin-like phospholipase domain-containing protein ZK370.4)
- octr-1 (G-protein coupled receptors family 1 profile domain-containing protein)
- odr-2 (Homolog of Odr-2 (Two);Protein quiver;Protein sleepless)
- par-1 (Serine/threonine-protein kinase par-1)
- pat-9 (C2H2-type domain-containing protein;Zinc finger protein pat-9)
- pcca-1 (Propionyl-CoA carboxylase alpha chain, mitochondrial)
- pha-1 (F-box domain-containing protein;FTH domain-containing protein)
- pugs-6 (BPTI/Kunitz inhibitor domain-containing protein)
- pzls-1 (PEHE domain-containing protein;TPX2 domain-containing protein)
- R12C12.10 (uncharacterized protein)
- rfc-1 (Replication factor C subunit 1)
- rmh-1 (RecQ-mediated genome instability protein 1 homolog)
- rrc-1 (GTPase-activating protein rrc-1)
- rrn-2.1 (5.8S ribosomal RNA)
- T05E11.7 (pseudo)
- tes-1 (uncharacterized protein)
- tsp-9 (Tetraspanin)
- vab-9 (Transmembrane protein 47)
- vnut-1 (Major facilitator superfamily (MFS) profile domain-containing protein)
- W06F12.2 (Zinc finger protein)
- Y54G2A.11 (TPR_REGION domain-containing protein)
- ZC443.4 (DUF659 domain-containing protein)
